microRNA set: GO0061337 cardiac conduction
Species: Rattus norvegicus
Database: miEAA, miRWalk GO mature

microRNAs (1):
rno-miR-1-3p
